# GNGT2

Organism: Homo sapiens
Source: Harmonizome dataset Pathway Commons Protein-Protein Interactions
Set type: interacting protein
Association: protein-protein associations from low-throughput or high-throughput protein-protein interaction data
Measurement: association by data aggregation

guanine nucleotide binding protein (G protein), gamma transducing activity polypeptide 2. Phototransduction in rod and cone photoreceptors is regulated by groups of signaling proteins. The encoded protein is thought to play a crucial role in cone phototransduction. It belongs to the G protein gamma family and localized specifically in cones. Several transcript variants encoding the same protein have been found for this gene. [provided by RefSeq, Nov 2010] (NCBI Entrez Gene Database, 2793)

Genes (144):
FGF3 IGKV4-1 GRK5 GNB4 WASF3 BAIAP2 GAB1 GARNL3 FGF17 GRK6 CACNA1E CD247 FCGR2A SYK OPN1LW RGR WASF1 KCNJ9 FCGR3A RHO AKT2 RHOA FGF1 GRAP2 GNB1
GRK3 FGF6 CACNA1C CYFIP2 FGF8 FGF2 KCNJ6 VAV2 GNG5 FGF19 ABI2 LCP2 IGLC2 ADCY10 ITPR1 LRRFIP1 KL TEC GNG8 PDPK1 FGFR4 AKT1 AKT3 FYN CD80
CACNA1G CACNB3 GNB3 KCNJ4 CACNA1B GNG7 OPN5 RAP1GAP OPN1MW IGHG2 CD28 WASF2 CUX1 CNTRL IGLC3 BRK1 LAT IGKV1-5 KLB PLCG1 GRK7 IGLC1 IGKC CPSF6 TRIM24
FGF9 FGF10 CD3G FGF5 IGHG3 KCNJ5 FGF20 LAT2 ITK FGF7 NCKAP1 OPN3 GRK2 GRB2 GNG12 SOS1 GNB2 PDC GNG3 ADRA2A CD86 FGF23 RRH FCGR1A BTK
FGF16 GPSM2 FGF4 ITPR3 KCNJ3 GRK4 GNG10 GNG11 VAV1 TXK FGF22 ITPR2 FGFR2 MYO18A FGFR3 ADRA2C ZMYM2 GNGT1 CACNB2 IGHG4 NME2 VAV3 GNG4 GPSM1 RAC1
CEP43 GRK1 SHC1 GNG2 OPN1SW GAB2 CACNA2D2 BCR FGF18 PLCG2 IGHG1 CACNA1A IGLC6 LCK FGFR1 ABI1 CACNA1D FGFR1OP2 GNG13

Link: http://www.ncbi.nlm.nih.gov/gene/2793
